Organism: Macaca mulatta
Source: Gene Ontology annotations
Aspect: molecular function
Evidence codes: IEA electronic annotation; ISS sequence or structural similarity

Genes annotated directly (3):
- LOC711440 (aldo-keto reductase family 1 member C3): enables, IEA
- AKR1C1 (aldo-keto reductase family 1, member C1 (dihydrodiol dehydrogenase 1; 20-alpha (3-alpha)-hydroxysteroid dehydrogenase)): enables, ISS
- AKR1D1 (aldo-keto reductase family 1 member D1): enables, IEA

GO term: Delta4-3-oxosteroid 5beta-reductase activity
Catalysis of the reaction: a 3-oxo-5beta-steroid + NADP+ = a 3-oxo-Delta(4)-steroid + H+ + NADPH. The enzyme from human efficiently catalyzes the reduction of progesterone, androstenedione, 17alpha-hydroxyprogesterone and testosterone to 5beta-reduced metabolites; it can also act on aldosterone, corticosterone and cortisol, but to a lesser extent. The bile acid intermediates 7alpha,12alpha-dihydroxy-4-cholesten-3- one and 7alpha-hydroxy-4-cholesten-3-one can also act as substrates.
Identifier: GO:0047787
Synonyms: 3-oxo-5beta-steroid:NADP+ delta4-oxidoreductase activity; 3-oxo-Delta(4)-steroid 5-beta-reductase activity; 3-oxo-Delta4-steroid 5beta-reductase activity; Delta4-3-oxosteroid 5-beta-reductase activity
Parent terms: is a enone reductase activity
